GO term: cyclin E1-CDK2 complex
Species: Rattus norvegicus
Database: Gene Ontology annotations
Description: A protein complex consisting of cyclin E1 and cyclin-dependent kinase 2 (CDK2). Cyclins are characterized by periodicity in protein abundance throughout the cell cycle. Cyclin-dependent kinases represent a family of serine/threonine protein kinases that become active upon binding to a cyclin regulatory partner.
Identifier: GO:0097134
Parent terms: is a cyclin-dependent protein kinase holoenzyme complex
Aspect: cellular component
Evidence codes: IBA biological aspect of ancestor; ISO sequence orthology

Genes annotated directly (3):
- Ccne1 (cyclin E1): part of, IBA; ISO
- Ccne2 (cyclin E2): part of, IBA
- Cdk2 (cyclin dependent kinase 2): part of, ISO
